# GTEx BloodVessel 20-29 vs 50-59

Organism: Homo sapiens
Source: Enrichr library GTEx Aging Signatures 2021
Set type: genes differentially expressed between older and younger samples
Resource: https://gtexportal.org/

Up-regulated or higher (250):
ABCB5, ADAMTS14, ADAMTSL2, ADCYAP1, ALKAL1, APLN, APOBEC3H, ARL4C, ARRDC5, ATRNL1, BCORP1, BPIFB4, BRINP1, C1QTNF8, C5orf46, C8orf34, C8orf34-AS1, CA2, CACNA2D1-AS1, CBLN2, CCL18, CCL3, CCL4, CCL5, CCR4,
CD2, CD28, CD3D, CD3E, CD40LG, CD6, CD69, CD7, CD80, CD8A, CD96, CDH10, CDKN2A, CEMIP, CETP, CHIT1, CLEC3A, CLVS2, COL10A1, COL11A1, COL24A1, COXFA4L2, CTLA4, CTSG, CXCL10,
CXCL11, CXCL9, CXCR4, DBH-AS1, DERL3, DLX2, DLX4, DNAH11, DTHD1, DUSP2, EDN2, EGF, EOMES, EPHA6, ESM1, EXOC3L2, F2RL3, FCRL3, FCRL5, FGF5, FHAD1, FMNL1-AS1, FRZB, GABRA4, GABRB1,
GADL1, GALNT5, GBP5, GIPR, GJA3, GPR174, GPR88, GRAP2, GRIA1, GRIA2, GRID2, GZMA, GZMB, GZMH, GZMK, HDC, HKDC1, HLA-DPB2, HLA-DQB1-AS1, HSH2D, IBSP, ICOS, IDO1, IFNG, IL21R,
IL2RA, IL7R, INSYN2B, IRX6, ITGAX, ITGB2-AS1, ITK, JAKMIP2, JCHAIN, KC6, KCNA3, KCNK2, KCNMB2, KCTD16, KIR2DL4, KLHDC7B, KLHL6, KLRB1, KLRC4, KLRK1, KRT18, KRT7, KRT86, KRT87P, LCK,
LINC00102, LINC00861, LINC01450, LINC02328, LNCTAM34A, LOC100420864, LOC100506474, LOC101928834, LOC101929532, LOXHD1, LRRC15, LY6H, LY9, MACC1, MARCHF4, MASP1, MATK, MCF2, MEGF10, MGAM, MIR137HG, MIR210HG, MROH5, MS4A2, MTHFD2P1,
MUC19, MUC3A, MZB1, NBPF4, NELL1, NHLH2, NME8, NPAS1, NRG1, NXPH4, OLFM3, OLR1, P2RY10, P2RY8, PARP15, PCDH10, PCDH10-DT, PCDH11Y, PCDH9, PCLO, PENK, PF4, PGF, PKD2L1, PLA2G7,
PLPP4, POU2AF1, POU3F4, POU6F2, PRF1, PRKCQ, PRKY, PTCHD4, PURPL, PYHIN1, RGS13, RNF133, ROBO2, RPL13AP11, RPRML, RTN4R, RTP5, RUFY4, RXFP1, SAMD3, SCG2, SCGB3A2, SCIN, SCML4, SCN2A,
SCN3A, SCUBE1, SDS, SEMA3E, SH2D1A, SIGLEC15, SIRPG, SLAMF7, SLC14A1, SLC25A24P1, SLC5A8, SLC6A15, SMIM43, SOST, SOX11, SPHKAP, SPIB, SPINK1, SPOCK3, SPP1, SSTR5, SSTR5-AS1, STC1, STMN2, SULT1C2,
SULT1E1, SYT12, TAF5LP1, TAS2R64P, TBX21, TBX5, TBX5-AS1, TDO2, TIGIT, TMEM130, TMEM156, TMEM196, TNFSF15, TRAT1, TRIM46, TYMSOS, UBASH3A, UNC13A, UNC5A, UNC5B-AS1, VCAM1, WSCD2, XCL1, ZAP70, ZBP1

Down-regulated or lower (250):
ABCC8, ACTA1, ACTG2, ACTRT3, ADAMTS15, ADGRD1, ADGRF5P1, ADGRG2, ADGRG4, ADH7, AFF2, ALKAL2, AMPH, ANGPTL1, AOX1, APCDD1, AQP2, ART3, ASPG, ASTN1, ATP1A2, BCYRN1, BOK, C10orf71, C3orf70,
CACNA1S, CALCA, CASQ1, CATSPERB, CCDC169, CCNE1, CDC25A, CDH20, CKB, CNEP1R1P1, CNR1, CNTF, CNTN5, COCH, CPNE6, CRISPLD2, CRYGN, CSMD2, CTH, CTXN1, CYP1A1, CYP4B1, DCXR-DT, DES, DGAT2,
DHX40P1, ECEL1, ECHDC3, ELMOD1, ENOX1, ENPP6, EPIST, EPPK1, ERC2, FBXO32, FGF16, FGFBP1, FMN2, FZD10, FZD3, GALNT15, GFRA1, GHET1, GLP1R, GLYATL2, GNRH2, GPS2P1, GREB1, GREM2, GRIK4,
GYG2, HAPLN2, HOTAIR, HOXA10, HOXA10-AS, HOXA6, HOXA7, HOXA9, HOXC-AS1, HOXC10, HOXC11, HOXC12, HOXC13, HOXC13-AS, HOXC4, HOXC6, HOXC8, HOXC9, HPR, IDI2, INKA2-AS1, INSC, INSL4, ITM2C, KCNA1,
KCNB1, KCNB2, KCNK3, KLK5, KRT9, LAMC3, LBP, LGI3, LINC00485, LINC00545, LINC01124, LINC01139, LINC01535, LINC01783, LINC02242, LINC02724, LMO1, LOC100129138, LOC101928858, LOC101929552, LOC102724050, LOC107985433, LOC112267871, LOC728485, LOC732229,
LRRC10B, LRRC3, LSAMP, MAFA, MAOA, MAP1LC3C, MAPK4, MDGA2, MINDY4B, MMP3, MSRB1, MT1A, MTCYBP21, MYORG, MYRFL, NGF-AS1, NR4A3, NRTN, NT5C1A, NT5C3AP1, NTN1, OLFM4, OSR1, OTC, PAK5,
PANK1, PAPPA2, PART1, PCYT1B, PDCD6IPP1, PDE4D, PDK4, PHYHIP, PI15, PITX1, PLAAT1, PLD5, PNCK, PNLIPRP3, POMC, POPDC1, POPDC1-AS1, POTEF, POU1F1, PPP1R1A, PRIMA1, PRKCB, PRL, PRUNE2, PTGES3L,
QRFP, RAB23, RARRES1, RASL10B, RASSF3, RBM24, RGS9BP, RIPPLY2, RNF126P1, RNF17, ROR1, RPL10AP11, RPL3L, RPRM, RYR3-DT, SCUBE3, SERPINA3, SERPINF2, SERTM1, SH3GL3, SHOX, SLC16A12, SLC25A18, SLC2A4, SLC38A3,
SLC6A17, SLC6A4, SLC7A10, SLC8A2, SLC9A2, SMOC1, SOBP, SORBS1, SOX30, SP5, SRL, STK33, STOX1, STUM, SYN2, SYNC, SYNM, TBX4, TDRD5, TENT5B, TES, TIMP4, TLE1-DT, TMEM132C, TMEM252,
TMEM35A, TMEM52, TMEM61, TMEM74, TMOD1, TNC, TP53TG3D, TRARG1, TRHDE, UCMA, ULBP3, USH1C, USP54, VANGL2, WBP11P1, WFDC2, WNK2, XIST, ZFP57, ZNF230-DT, ZNF280B, ZNF516-DT, ZNF518B, ZNF536, ZNRF3
